Organism: Homo sapiens
Source: Alliance of Genome Resources disease annotations
Evidence codes: IAGP association of genotype and phenotype; IDA direct assay; IEA electronic annotation; IMP mutant phenotype

Associated genes (2):
- F2 (coagulation factor II, thrombin): implicated, IDA PMID:26635073
- F9 (coagulation factor IX): implicated via orthology, IEA based on F9 (Mmu) | implicated, IAGP PMID:2041805; IAGP PMID:2714791; IAGP PMID:2752145; 3 more

Disease: hemophilia B
A hemophilia that has material basis in Factor IX deficiency, which makes coagulation much more prolonged. The disease is inherited as an X-linked recessive trait.
Identifier: DOID:12259
Synonyms: Christmas disease; congenital factor IX deficiency; congenital factor IX disorder; F9 deficiencies; F9 Deficiency; factor IX deficiencies
Parent terms: is a hemophilia; is a X-linked recessive disease; is a hemorrhagic disease; is a Inherited Blood Coagulation Disease; is a Coagulation Protein Disorders
